Organism: Homo sapiens
Source: miEAA, miRTarBase mature

microRNAs (11):
- hsa-miR-10a-5p
- hsa-miR-16-5p
- hsa-miR-329-3p
- hsa-miR-362-3p
- hsa-miR-377-3p
- hsa-miR-4707-5p
- hsa-miR-5008-3p
- hsa-miR-6737-3p
- hsa-miR-6889-3p
- hsa-miR-7157-3p
- hsa-miR-8485

microRNA set: MOB3C
